Colon (part 2 of 6)
Homo sapiens, Enrichr library Jensen TISSUES

Set type: genes or proteins expressed in a tissue or cell type
Resource: http://tissues.jensenlab.org/

Genes, continued:
LAGE3, ZNRF1, U2AF2, HMGA1, TMEM123, DNAH12, ASAH2, NAALADL2, TERT, GZF1, XXYLT1, TMEM71, KDM7A, ZNF768, PSME3IP1, SHQ1, BMS1, ABCC2, LAPTM5, NOC2L, UGT3A2, S100A11, ZNF488, EAF2, HTRA1,
RNF150, MINAR2, AVL9, FBN3, TOMM6, SLC13A3, TP53BP1, AIRIM, NUDCD3, MCM4, SERGEF, NRROS, TMEM38A, MED25, FGD3, BCL3, ASB18, RASSF3, WRN, DGCR6, VASN, MRPL38, ACAP2, RAD54L, ZNF674,
OR5L2, DCTN1, PNLIPRP3, ZNF775, UQCRC2, PPIB, TET3, SIRPB2, WWC3, DUOXA1, TRA2B, CASTOR3P, ZNF417, CAPZB, AMPH, C14orf132, ZNF343, APLP2, SSX2, KNTC1, CXorf38, CXXC4, USP9X, TFAP4, PFN4,
RMI1, MYADM, NDRG4, ANP32A, VSTM4, MC4R, KRCC1, PLAGL2, DNAJA2, TMEM102, PARP1, TIGD6, KIAA1549L, MRFAP1L1, LRRC63, KRABD4, NKX2-3, TRPM7, MESD, EDNRB, USP28, BANF2, GSPT2, SWI5, RIN2,
QSOX1, UBE2Q1, KIRREL3, CTSL, LRRC58, PAIP2B, IGF2R, BRI3, ZNF629, LRRC73, TPGS1, TACR1, CFAP92, PRAM1, ZNF317, CCDC146, LMO4, SOFU1, HSD3B7, EFL1, LIPI, SLC46A1, RAB12, C12orf71, DNM3,
ZBTB10, MYD88, DLX6, SIX2, ZBTB7B, HEMK1, ATR, FAM229B, SPATA6L, PRP4K, SH3BP4, INSYN1, VRK1, SLC6A19, ELOVL1, ELK4, SORD, KDR, GPR158, TWF1, GINS4, HASPIN, LUZP2, CPEB2, MTBP,
GOLGA6L9, NENF, FAM221A, GTPBP6, METTL21A, SYNM, SLC6A5, CUTC, CDIN1, TMCO6, KBTBD11, SCRN1, EEF1B2, TAF4, DUS1L, HEPH, SKOR2, SST, ENTREP2, B4GALT5, GGA2, LENG8, NAA50, BCR, S100Z,
NDE1, FAM114A2, NIPBL, KRT18, RFC5, USP46, TNR, IWS1, MACIR, MBL2, ALDH1A2, MRPS18B, HCN4, GALNT5, CCNI2, CRIP3, C1QC, LOC124907423, ATG9A, NFATC2IP, ESR1, NEU3, GZMA, KMT5A, FRMPD4,
DNAH10, GBP4, HOXA6, PMM2, TMSB4Y, KATNAL2, ARFGEF1, SAA1, PGAP4, GDI2, RPP25L, CEP164, CCL24, HRC, CDH5, PFKM, YBEY, KCNIP3, SMIM7, DCPS, ADISSP, TAMM41, NOL7, TCEAL9, TPSAB1,
AGBL5, ZNF687, SLC7A11, BLOC1S2, HAGH, TNFAIP3, MTCH2, MAPKAP1, PTPRE, CA14, ABCF2, PNMA1, PLAC8, ZBED11, KLHL24, NOD2, TTC9B, ZNF623, GCLM, SLC43A2, CREB3L4, C1orf35, ESPN, TP53INP2, SRRM5,
NDN, TMEM132E-DT, TUBE1, TMPRSS13, TBX21, NAXD, NUBP1, SFI1, HYAL4, ZDHHC23, TSPYL6, DIPK1B, VPS13D, F11, DMAC1, CLNS1A, SERPINC1, SIPA1L3, TMEM131L, RHOA, SLC30A4, SPMAP1, KRTAP9-4, MAP3K6, TMEM17,
B3GNT4, I3L0F6, TACO1, DENND4A, IGF1R, TLCD3B, ATP6V1A, GUCA1C, ZNF562, ZC3H12A, NT5C1B, ITGAL, HDAC1, RNF13, MPZL3, IP6K3, ZNG1A, C1orf50, DRAP1, C16orf78, TAF5L, C17orf75, L3MBTL2, PDE8B, POU4F3,
BAD, EXOSC5, GPR21, PRDM4, CTPS1, ELP2, SMIM29, ANKRD55, ECHDC1, TMEM205, RELT, SLC6A3, HOXB8, SLC24A2, FANK1, SRRM1, SMIM10, ZNF443, CTNNBIP1, ADAMTS17, GOLGA8J, RALGAPA2, AGT, SF3A1, TM2D2,
HROB, EHHADH, DMXL1, SYT11, SEPSECS, CLK3, CARD19, TLDC2, LRPPRC, N4BP3, PRTFDC1, TMEM70, USO1, RBM47, GPRASP2, DNAJB9, USP34, CHIC1, VPS41, PPP2R1A, TPM1, GOLGA8Q, SWAP70, NOS2, CD4,
MLH3, EIF2A, RPL35A, ABCC1, H2BC7, CCDC88C, CYP4B1, RAMAC, TRH, MCU, SELENOF, RC3H1, SCUBE3, TMEM259, PDPK1, RGCC, PRSS57, MUC3A, EXOSC1, HBEGF, GJB3, BNC2, NIPAL1, TRIB2, TOPORS,
NUP188, ATP5MK, MUC20, GPI, PLA2R1, RAB3D, TMEM165, PCDH9, ATP1A1-AS1, PTCD1, PON1, CIBAR1, WDR38, HTRA4, ATRNL1, NTN4, NPC1, PDGFB, BPTF, ATP5PD, SLCO3A1, LCORL, NUDT19, BCL7C, SLC43A3,
CFAP299, WBP1, KTI12, LAMC3, ATL1, NANOS3, SKAP1, TSTD2, NSD3, RET, TMEM187, KIF4A, KCNJ6, POU6F1, SART1, ELOA3BP, ZFR, DPEP1, TMEM86B, UNC13A, VDAC2, KCNC3, OIP5, EPM2A, AXIN2,
PROCA1, DEFB106B, PKP2, TOR1A, ZNF382, SPATS2, ZNF511, TWNK, SPC24, HSPB7, LMNA, DKC1, PCNX4, SLC12A6, ODF2, NLGN3, TNFRSF13B, CD200R1, NFKB1, WDTC1, ZNF219, LTBP4, TOP3A, LARGE1, HSPA14,
HSDL2-AS1, MPZL1, EHD3, ZNF460, CMTM5, CAMKMT, FZD4, CYP20A1, LYRM9, PMFBP1, OR10V1, CAMK2A, CPNE7, SLC25A23, ABLIM3, CT47A2, NEK7, CD9, CDCA8, H2BC15, ZNF442, NRDC, RBFOX3, JMJD6, FAM234B,
SGTB, MPND, FKSG49, SRP68, MLF2, ETV5, CD248, DDAH1, DPYS, BABAM2, DNAJA4, GPRASP3, AKT3, FGFBP1, CITED2, ATP2B3, SLC19A2, YWHAB, RIMS4, UGT2A1, MALT1, CRYL1, RNF135, DHX36, ADH4,
RPL27A, ORM1, ARID1B, LIME1, LOC100128374, CLDN6, ZNF30, TMEM216, KCNA2, RPL17-C18orf32, ZNF527, SHKBP1, MSX2, FBXO8, MORN2, MAGEB10, CAPN13, S1PR1, CSTF2, FABP3, USE1, BRME1, SLC14A2, CDC14A, DOHH,
BEX3, ITGB1BP2, NKX2-2, MAGEB18, CT47B1, ADH5, CTCF, ZNF665, TUBA3E, H2BC9, POLR2A, HNMT, GLT8D2, LAMA2, TCERG1, MAP2K2, RSU1, MMP14, CYP4F22, TUT1, RAB11FIP4, CTSA, STRA13, CDH17, CFAP96,
MTHFD1, CLDND1, GCA, VPS37D, ADSS1, COL5A3, E7ERG0, RPE65, EDAR, APLP1, TBC1D25, MEPCE, CALM3, KYAT3, HPSE2, B4DNW2, MT-ND5, TUT4, AAMP, TMEM168, UQCRFS1, MTREX, C22orf46P, SIAH1, TAOK1,
CHD8, C9orf152, PSMD14, SRRM4, PPP2R5C, CCR6, PROB1, DSG2, FAM169BP, GDNF, PSMA4, CD59, SEPTIN10, CLEC7A, NCBP1, NFAT5, TOMM70, H2AC7, RNF181, TBC1D17, RNFT2, ZNF713, TNRC6B, MPV17L2, RGL1,
SCN4A, EGR4, LOC389603, GDPD5, LEUTX, GPX1, CD177, SGPP1, MAFF, ITGAV, NEMP1, RPL13, SERPINE2, DNAJB1, SLC39A11, GPR152, GABPA, TGFB1, INO80, LUC7L3, DBF4, GMCL1, TIMM17B, CEACAM3, CLTRN,
DCP1B, GRM2, MRPS5, GBP3, NKAIN1, TMEM14C, STEAP1, FBXO9, SLC35D4, UQCRQ, VASH2, ZFP36, LIMD1, ARGLU1, GALP, FAM171A2, LRP12, ROBO2, MYH8, HPS3, TIMD4, MMEL1, AKAP8, TMEM101, PAAF1,
ECHDC2, RBMS1, VSIG10, NUDT9, ZRANB3, LGALS7, CRYZ, MAF, FAM151A, SHANK2, RNF44, PAX9, ROBO4, ZNF667, CD52, HBD, SMN1, RNF167, CPXM2, SYT15, ECH1, SPIRE1, EIF5, ENTPD2, DAO,
PEG3, EXOSC8, TIGD4, ABHD3, GCN1, ANKUB1, GSE1, PABPC1, CLDN11, DPH3, SPATA20, GALNT2, TPRKB, RPS6KA5, ZP1, HSPE1, TTLL3, MUC2, PSD4, TRIM58, PHACTR3, BRDT, DNAH1, ALKBH2, CD300LF,
FCMR, LGMN, MTTP, N4BP2L2, CRYBB2, PSME4, SLC38A7, COPS8, SLC7A10, GAB2, MTERF4, ANKRD23, PFN3, ZNF615, FAM120A, IRGC, KRT40, NAGPA, FAU, CDCA5, GSTT2B, LPCAT4, MAU2, SLC22A17, PCNP,
FAM76A, GNAI3, MACC1, GPN3, CHST10, SHISA6, BEX5, GSTT2, ADAP2, CPLANE1, ASF1A, RTKN2, IARS1, DNA2, FCGR2B, PRPF31, MAT2B, FABP1, CYP8B1, MC5R, C1orf167, RPS27, NFAM1, CD7, CD38,
SLX4IP, RPL23, CALB1, SLC13A4, INTS12, AQP5, ARL4C, KBTBD7, GNRH1, PSMB8, HDAC11, ACCSL, SESTD1, ADH6, XPC, USP4, NOA1, FJX1, GARIN5B, PPP2R5E, DHRS13, LOC101059935, PARP6, SAP18, GUF1,
TMEM63C, CNST, TRIM33, CTAGE4, LGALS9B, TMEM63A, RMND5B, CTTN, TBC1D2, MARCKS, MAP2K4, SPIDR, TRPS1, KIF24, GAPDH, DNAJA3, SYNCRIP, FRMD8, ZNF34, EXOC1, NAA20, HACL1, IGF2, ATP5PB, TCEAL4,
RFXAP, SLC25A29, C10orf120, CUL3, ERLIN1, FSTL3, CENPQ, KRT23, DNAH6, RPL13A, SLC51A, VANGL2, TBC1D32, ACHE, MAST2, ANLN, POTEF, ZNF273, LIPN, PIP4P2, FBF1, SIMC1, GOLGA6L2, CENPH, FEN1,
CNTN5, CDK1, STAB2, CRELD2, PIN4, SLC8A2, AURKAIP1, DHX8, KRT13, SH2D4B, HSF5, COL5A1, VWA5B1, CFHR3, CAB39, NEMP2, SNRNP27, TNPO1, PHF20, RNASEH1, ZNF142, NDUFB3, CLN3, ZFYVE19, ARFIP1,
C19orf18, PGP, FOXN4, FMR1, THEM6, RDH10, PDCL2, MS4A4E, FBXL2, ZNFX1, SLC36A2, MID1, MT2A, IL16, BLZF1, ZNF233, PDE4C, CLINT1, TVP23A, PLCD3, IQCC, ELOB, CIRBP, DUSP5, AUH,
FAM8A1, B3GNT6, EIF1AD, TMEM201, ZGRF1, BBS5, GOLGB1, LIN54, PAPSS1, ZNF579, POF1B, TMEM38B, CLSTN2, SPTBN2, MRC2, FNDC1, SMIM20, PPIA, HNRNPUL1, CDH10, LLPH, LASP1, MAG, MXI1, ADCY5,
PCP4, SMPD1, GRWD1, BUB1, HNRNPUL2, PCK2, AGAP4, ZBTB34, SLC35D3, MGA, WFDC3, CD276, SLC61A1, OR5T3, NUMA1, SLIT3, SMOX, ATXN3, NOMO3, E9PJI5, TOR4A, AGXT2, SOX10, LYPD5, LINC02914,
SARNP, GPSM3, IL11RA, ZNF598, LGALS2, S1PR4, SORCS2, FUNDC2, ZFAND3, TCP10L3, MERTK, H4C15, RBBP7, TENT2, CD84, QNG1, ZNF410, BCL6B, MED9, RLN3, ENC1, SLC6A12, TCL1B, RASL10B, SYDE2,
ESR2, GSTM1, EPN2, MARK2, WDR82, CBX1, EIF4E1B, ZNF462, STEAP4, PROS1, SLC12A2, CCK, LIMK1, NMNAT3, SLC25A2, ZZEF1, HMCN1, WIPF1, UTP23, SLC52A3, TEX19, SDHD, RPS6KA1, MRPS6, FLCN,
PSPC1, DOCK1, ATP2A1, LMAN2L, SLA, WDR24, MLEC, RPN2, STARD5, UQCRB, CCDC8, SLC25A51, KCND3, FBL, PTPRD, SRSF12, TIMMDC1, GRIA1, IL7R, KLHL7, CASQ2, GRIK3, PET100, PPIAL4G, ZBTB21,
SPA17, STX6, TMEM151B, SCGB1D4, PEF1, ZNF490, SLCO2A1, CKMT1A, PXN, MMADHC, KCTD7, IL5, KXD1, TRIM62, ZNF782, NEK1, FBXO27, SMARCA5, ELOA3P, TNFRSF11A, CKS2, TMIE, KCTD21, AC002321, SIGMAR1,
CSTF1, NEMF, BRWD1, RANBP9, MSH5, MORC2, OPCML, BLOC1S3, OR5T2, TMEM9, POU2F1, SLC6A20, RPL36A, SIRAL2, PON2, SLC16A2, MYOD1, MBD3L1, TMEM154, GRM5, KLC1, RPLP1, ATP2C2, UBE2I, NOXA1,
LPCAT2, LRRC1, RPS9, LCMT2, PRR15, SLC6A15, MIEF2, NFE2, SHISA4, PIGP, OR4C15, SIGLEC6, PLCL2, ALKBH4, DNAJC15, CTAGE8, PLCB4, SLC22A16, RNF11, MAP3K7, BTG2, PSMB5, LIN52, FGF1, PDRG1,
BNIP2, TFEC, SIGLEC9, VAV2, ZNF585B, ZNF318, PCLAF, ACR, SLC6A13, PROKR2, ACP3, OTUD6B, BDH1, TP53, ASB1, LY96, TRIM9, C5orf52, ASB6, COL6A1, TPRN, CD300E, CCNG1, FBRSL1, GSPT1,
BTBD9, AKAP5, DEFB131A, SAP30, AK3, ZNF696, PSKH1, TJAP1, SMAP1, TMEM9B, CFDP1, PLAAT2, CADPS2, ALDH2, KRIT1, CCR10, PRKCSH, GOSR1, PPARD, NAT8, AK8, SETMAR, NOP58, SLC25A44, SPNS3,
ZNF740, INMT, CSF3, TRIM35, SYNGR3, CD3E, LHX9, ITGA4, RPS29, CHRD, FAM156A, SLC25A12, CYLD, CPA4, LRRC8A, DOCK9, INTS10, SCNN1G, SYTL3, FHAD1, AKR1B15, ZNF550, ECM1, ZNF605, LINC02902,
SERPINB7, AGBL1, BUB3, TEX30, GEMIN5, KLHL29, FAM177A1, CCDC85A, SYTL2, CORO6, REXO1, ZNF688, CHFR, CCDC149, LIN28B, SLC35F4, IL6ST, HMOX2, HOMER1, IER3IP1, NDUFC1, BOD1L1, STMN1, NCAPH2, HMGXB3,
CAMTA2, RSAD2, PMF1, VPS50, USF3, PEX5L, FAAP20, POU2AF2, MTHFR, CCDC34, NIPAL4, ARHGAP15, NEFM, NR1I3, VPS13C, TM4SF5, COL8A2, PGBD1, MOCOS, CACNA1S, SLC39A14, ZFHX3, MMP26, MGARP, STEEP1,
COG1, OBP2A, SORCS3, RPS21, MCRIP2, UNC5D, KRTAP2-2, HGF, ZNF708, TLX2, CSNK2B, LMNTD2, RAB11FIP5, HSDL2, F2R, LDLR, S100A4, FOXC1, LGR6, CTBP2, RIC8A, AACS, KANSL1L, RASA4B, ASPA,
ZNF230, FLRT1, PHEX, KLHL9, ZXDB, COPS9, BRSK1, F2, MYO5A, ACSBG2, GTF2A1, ADCY10, SULT1A1, ANKRD34A, PTPN18, GPBP1, MYPOP, MEX3D, ADARB2, DSN1, GFRA3, MEAK7, IRS4, PAK1IP1, ARF1,
ATP5ME, CBX3, GXYLT2, YPEL4, GUCY1A2, AMZ2, THEM4, FBXO34, METAP1D, KASH5, EN2, DOCK5, NKAP, BRD9, GRTP1, LRRC61, KIFAP3, FLVCR1, KDM1A, RPL39L, ZNF32, EYA4, CAND1, ZNF821, MYO5C,
COX14, FAM110C, SPMIP5, KRT25, RTCB, CHI3L1, METTL24, TMPRSS11D, TMPRSS11F, ESPNL, RPL10L, PRUNE1, N4BP2L1, RCN2, AP1S2, CHLSN, FHIT, TRIM13, INTS4, POC1B, SCN10A, CIAPIN1, CDH3, KLHL14, MECOM,
IRAG2, KDELR1, TRIM49C, PCDHB8, NAXE, BTBD16, RAD9A, TRIR, SNX29P2, DIAPH3, INO80B, CPLX2, DNMT3A, RNF187, ARMC7, LTBP1, WTAP, USP37, EPHA7, DHCR24, CERCAM, WDR97, MAGEB4, SETX, B3GNT8,
YBX2, RABL3, TBC1D8, ARL13A, RBM3, DHRS7C, EXOSC3, HEMGN, GJB5, PRKD3, CCDC60, POLK, ZNF433, GNL2, ZNF652, ANKS6, KCNB1, PAPOLB, NXPE1, KM-PA-2, PPP2R2D, PABPN1L, ITGB4, MARVELD2, EXOC8,
DEPDC5, LAP3, CCDC175, CEP170, UGT2B11, HS6ST2, APPBP2, ST7, LEMD1, PPEF1, FGG, DHX38, DEAF1, CNOT6, USP15, SMYD1, GRHPR, PROC, ST8SIA4, INHBE, ZNF334, PCDHB6, SPATA16, STBD1, RSPH3,
BAIAP3, TEX12, SPSB3, ABR, PCF11, AP4S1, GJC3, DYRK4, USP3, C14orf93, NLGN1, SV2B, HUNK, C9JYP6, ANGPTL7, C7, SMIM11, WNK3, ZNF510, CPNE4, PRPS1L1, CRTC3, PPM1E, PSMD4, ZCCHC8,
GOT1L1, DYM, C9orf40, CENPE, SLC25A42, TRADD, C3orf52, TPMT, MAK, CCL11, UQCRH, PPP1R36, RADIL, PPIH, DYNC1LI2, SNAPC2, CLTB, PIGS, ACTR3, ANK2, DPPA3, DNAJB7, GABRA4, DMRTC2, DIPK2A,
C6orf89, KRT79, PKD1P1, OBSCN-AS1, CLPP, GFER, NSUN5, LAMTOR1, CMSS1, DNAJA1, NUP37, CD1C, HPS4, FAHD2A, F5, SYS1, CDKL5, GSK3A, ANKFY1, COQ5, FUBP3, MTMR1, H4C13, MED8, KMT2D,
CHRM4, ZBTB42, UMODL1-AS1, KCTD10, FLOT1, RASIP1, XDH, HLA-DQA1, ODF1, CCR3, PLEKHH1, NOBOX, NOP56, MGAT5B, GAN, NEK5, RDH16, ATP8A2, GEMIN4, DAPK2, TCF7L1, TMA16, GMFG, ERGIC2, PARP15,
LPIN1, DOK7, MRPL15, SLC50A1, GRID2IP, CEP43, LOC728741, NDUFS5, CLGN, PARVG, MN1, MNX1, DDX20, HP, PPP1R15A, FYTTD1, IAH1, PFN1, STARD6, ATE1, HEG1, FAM151B, PNOC, SNAP47, PDE7A,
ZRSR2, TNFRSF1B, RITA1, GIMAP7, CTBS, PVR, RDM1, DCDC1, DDIAS, CPNE5, SPINK2, DRC8, FAIM2, BOLA1, MRPL27, SLC25A11, RHBDD1, TLR4, UCHL1, ABCC6, GFM2, NIPSNAP3A, KMT2C, MPO, ACOXL,
RASSF7, PTPN23, HERC2, STAC, ENHO, DNAJB11, CA12, CLASRP, TYMP, AKR1C2, RBMS2, SMOC1, ST6GAL2, PSMB6, MPEG1, RCOR3, FABP7, MISO1, KIAA0586, GALK2, C15orf40, ZC3H15, RPL22, MCIDAS, CCDC144NL,
KLHL36, STK32A, ARL5B, TRIM8, BEST2, CALM2, UTP11, XK, B8ZZR3, KRABD1, SPAG6, SIL1, FSD1L, PDGFA, PAX8, MAK16, EEA1, SLC3A1, SH2D3A, PGLYRP2, SERPINA1, NT5C3B, SEC24D, COQ2, PI15,
SENP3, KBTBD4, ITM2A, DRC11, FAM86B1, GGCT, DCDC2C, TXNIP, NUDCD2, NUFIP2, SLC46A3, TBC1D7, FYRD1, PRKN, FERRY3, COL16A1, APOBEC3D, RIPK4, EPHA4, PPP1R11, ZNF454, CAPG, TRIM71, GPT2, MTCL1,
HOXA11, SNAPC3, NPY4R, SCN3B, SS18L1, B3GNT9, SREBF2, CHRAC1, ANKRD39, GLMN, RUNX2, ERMAP, ARHGAP22, SF1, GPAT4, PITX1, ST14, TAS2R5, NT5DC2, CCNA2, ADCY1, RWDD4, CBX5, FRMD7, ARHGAP31,
NR4A3, SLC19A1, CRABP1, PACS1, ZNF335, EMILIN1, COQ10B, COL18A1, MYL6, BCHE, ELMOD1, CD37, TSC22D3, SKIC3, PYCR2, USP49, CCDC106, CLIP3, MORC3, ROM1, TLX3, VIPR2, GZMH, LINC01588, CCZ1B,
BOC, G6PC3, UBE2C, ARMC1, MYLIP, RUVBL1, CACTIN, COL12A1, ADAM28, PPP1R3F, POTEE, ZCCHC24, SNAP23, TBL1X, NEURL1B, SELENOO, SHC2, LHFPL6, MRPL54, ZFAND4, OVOL3, STK17A, DGAT2, MRPL39, CSDE1,
ZXDC, GADD45GIP1, SDHA, TSHZ1, COG8, ZNF227, MST1, ITPRIPL2, ZMIZ1, CDC26, MORN1, CNPY1, ETFBKMT, TMTC4, SEPTIN5, ELSPBP1, XYLT1, SPNS1, NPAT, USP54, SAMD10, ITGB1, IQCF5, CD5, SELENOS,
KIAA0319, PEDS1, TRAPPC4, IL17RB, ECSIT, RRP12, EID2, DEUP1, CFAP58, CD53, ANKRD10, NPHS1, ASPHD2, E2F6, ATG3, BCAT1, IFNLR1, ST3GAL1, NT5C3A, SUGP2, CEACAM19, SHISAL2B, SDC4, ZMYND8, BARHL2,
WNK2, IGFBPL1, NMNAT2, C1orf141, NUDT1, KRTAP3-3, OXCT2, SALL2, TMEM47, PFN2, SLC25A3, ZNF397, PPP1R1B, ZC3H12C, LUC7L2, ABCG4, TYW2, TRIM29, ARHGAP24, PSMC6, NICN1, MYDGF, SERPINA4, NFYC, HLA-G,
COASY, NRP2, CTNNA2, AFG2A, PPP4R1, GARIN2, MFSD8, CDC16, MFN2, ARMCX1, HSPD1, WRAP53, CCDC184, TAF13, AJAP1, FOXF1, SH3PXD2A, IFIT5, AUTS2, TLR5, NCBP2L, CDA, RNF126, PLXNA3, CYP26B1,
CPED1, VIP, CAMK4, PHF23, FRMD4B, ADD3, DYRK2, NAA60, DOP1B, C2orf72, CTSG, ANK3, HPDL, HSPA13, LDAH, PNPLA6, STEAP3, PPP4R4, CPNE1, GPR88, KLF6, PIP4K2A, VAMP4, TMED9, Q9HAZ8,
DEFB118, CHRNB2, MT-ATP6, FKBP1C, EIF3I, ZNF704, CAB39L, TREH, CMTR1, PTPDC1, NELFE, DENND1B, FBXL4, TBXAS1, DDX27, MEF2A, SPARC, CTSZ, CCDC140, ST3GAL5, PKM, DUS3L, KCNMB2, KLHDC7B, LRRC7,
LAMTOR2, C17orf67, ZP2, ETS1, SLC33A1, ABHD17B, AK2, HDAC9, TIMELESS, EFTUD2, TFIP11, PNPO, CPEB3, HYDIN, RMND1, CCND1, SIRT7, UGT2B17, CEP78, KIF21A, THNSL1, SLC48A1, HTT, DEMA1, DENR,
C9orf72, NLRC5, STAT5A, PRR16, KIAA0319L, DDX18, PARP3, PRELID2, PTH1R, BICRA, TOX2, TMEM87A, CAMK2D, MAGI2, NTF3, PRDM10, MROH8, NOTUM, CADM4, DRP2, UBA2, MARCHF6, EIF3J, ATAT1, LRRD1,
PTPN4, DEGS1, ADH7, S1PR5, M1AP, C22orf15, FRG2C, VDAC3, TMEM132C, CD1D, SLC49A3, COX15, FOXQ1, GM2A, SPNS2, MICAL3, FN3KRP, OXA1L, VPS18, GJD2, LDLRAD4, CXCL9, FMO4, PPP1R7, PRDX6,
FAM78A, MRAP, METTL16, SLC26A1, RMDN1, GLB1L, RBBP8NL, RCOR1, ZDHHC24, DCAF8L1, TTC22, TNIP3, SMCP, APCDD1, NANS, BIRC7, MOB3B, ASNS, USP7, PPM1K, OSER1, SHISA9, ITLN2, LGALS4, KLRG2,
BTC, NAMPTP1, MRPL41, HEXIM2, DNAJC1, KRTAP3-2, SIK2, ABCC5, ERCC1, HAUS6, TMEM147, CAPZA2, MAPDA, CANX, SFTPA1, CDKL2, SLC5A10, DES, MTUS2, NRARP, AP2M1, ADAM9, CLPTM1, H2BC10, B3GLCT,
BLVRA, INPP5K, CEP152, ADAM30, SHLD1, KIF11, GPR135, ZNF621, KLHL31, ZNRD2, RAP2C, PHETA2, PHF6, LRRC25, USP29, TUBB4A, KCNMB4, SYNGAP1, SYT13, TTC14, TENT5B, IGHV3OR16-10, JPH3, PRRG3, RHOG,
GNL3, FAM187A, ENDOV, EIF1AX, SLC18A2, IFT57, EAPP, PIERCE1, CHAC1, ZNF569, SLIT2, SPRYD4, FHL2, INTU, ASXL2, C5orf63, SPEN, POFUT4, ADIPOQ, SARAF, MITD1, WDR45, ATP6V1F, WNT5A, SEPTIN9,
SEPHS2, OR6K3, IGFBP6, MFSD2B, DSG3, ACTL9, WASF2, GGA1, HTRA2, PYROXD2, NBN, ARID3A, GNB4, OTUD7A, ZNF229, SRA1, HELB, ZNF536, ARL4D, DTX3, ISY1, TNC, KNG1, TMPRSS7, APCS,
SPPL2A, DNAAF5, TMCC2, WBP1L, RNF122, SOCS3, GSTA5, TXNDC11, ZFPM1, RRAS2, HYCC1, DENND2C, C9J1J8, GTPBP2, PEX12, MRPL55, CLEC17A, DGKD, GLRX, ATOX1, ZNF557, SPDYA, KLHL33, SLC22A9, SNX12,
PIGZ, MYOZ2, MRPS23, ACTA1, HNRNPH1, NOL10, EPB41L1, PDGFD, ARSB, USP13, NAPSA, STK16, NUDT11, SLC38A1, GAA, CHIC2, STK11IP, PRDX3, TARS2, MYOM2, RARRES2, NOLC1, POLR2K, EXO5, SLC17A8,
RNF113A, CETN1, YTHDC1, TMEM160, NOP10, AK9, MIER1, GTF2H3, ACAD8, EEF2KMT, GCAT, MYSM1, ZDHHC6, ARHGAP23, PPIL2, NCSTN, RFTN2, CELF4, MECP2, LKAAEAR1, TRIM59, ZNF91, NRXN3, MBD3, EMP2,
TUBB3, ITGBL1, OAZ1, UBR7, EXOC3L2, KCNE1, TMF1, GNAQ, SGO1, PCBP2, EID2B, ASB10, CD74, HIGD2A, C3orf70, CAMK2N1, ZSCAN18, B3GALNT2, MIEN1, SRSF6, KIN, FSD1, NOSIP, SOWAHD, HRH1,
BRIX1, MACF1, BTBD10, FOS, FAM25G, XIAP, ITGA1, ATXN7L3, OTUB1, CA3, RPH3A, RNF34, RGPD8, CPNE6, TFAM, ZBTB16, MPZL2, PMM1, PPIE, RNF39, PUM2, EPHX2, CTDSP2, CCDC148, SNF8,
ZMYND19, IARS2, ZNF8, NPIPA3, RBBP6, ZNF709P, DDX53, H2BC17, MCPH1, ATXN1L, ANKRD53, SLC3A2, DYSF, C1orf185, ZC3H4, CEP126, DLGAP1, MYL7, ALOX5AP, ZBTB14, APOL6, H7BYR5, KRT28, PSG2, GPRC5B,
BTBD1, ZNF565, TNFRSF14, RRP1, PTCD3, CD247, RUFY2, HTR3B, ALDOB, ABCA13, RTL4, ITGA9, TUBB2B, C16orf46, ATP8B2, STX1A, BASP1, OTUD4, RNF217, H2AC18, CAPZA1, TMEM245, FBLN1, SRPRB, DEFB125,
TMEM167A, CES1, GNPDA1, MYO7A, ABHD10, KDM8, TMEM186, FYCO1, MICALL1, SCGN, EMP3, SLC12A1, H2AC8, UPK3B, PDZRN4, CDX4, ABCG5, SERINC3, GCM2, CKMT2, AMBP, CMTM7, INTS3, OLFM1, KCNT2,
PPP6R2, RPA3, OR13D1, HACE1, CHM, GTSF1L, IFNB1, ZER1, LRSAM1, C1orf162, GSTA2, MLIP, ZNF680, UXT, SLC39A3, MID2, PPP1R3C, CCER1, ADCY3, KITLG, LINC03124, OLFM2, PURG, NAT1, RER1,
KAAG1, ACMSD, RGPD5, IGFBP4, CEP63, PAIP1, C2CD2, INCENP, C14orf119, PDE1B, KLHL18, ANKRD20A4P, NAE1, PLEKHA2, NCF4, CA4, GYPC, RPS28, ADAMTS6, ONECUT1, ZNF628, FXYD4, PHF20L1, PHF10, POP4,
TOM1, ABHD13, IL23A, CARS2, ZNRF3, MAPRE2, CPA3, DNAJC16, ZFP69, JMJD8, E7EQL1, ARAP1, FAM222B, ZNF501, ARPC5, BBS12, GLIS3, DNASE1L3, PIGT, STK17B, HSBP1, TCTN3, BAZ2B, PTHLH, TUBGCP6,
HSP90AA1, YY1AP1, TFDP1, ARMCX6, GYPA, DYNC2H1, WDR11, LMOD3, GLRA4, ZNF491, CYP1B1, ERLEC1, RAB37, C5orf34, REPS1, CFAP97D1, Q86VG7, KIAA1755, TMUB2, DESI1, DIAPH2, CSNK2A2, FAM13A, SHARPIN, SLC22A7,
LRRC27, MPST, IKBKE-AS1, NEURL1, SIPA1L2, Q9P184, TRIM68, B4GALNT1, CCDC74A, EEIG1, STK40, MGLL, RXRA, KLF11, CFAP157, SEC11A, UQCC4, HERPUD1, STON2, TTC39A, ZNF483, MYMK, EZH2, TRMT112, HHEX,
H3-4, AZGP1, REPS2, GTF2H2, AKR1C8, BCLAF3, EFEMP2, YIPF2, CXCL3, LRFN2, CYBB, MRPL51, PNMA8B, CPM, COL6A2, KCNC4, ZFP90, LOC100506127, CCNT2, COL4A2, MRPL42, USP22, SHANK1, ENOPH1, POLR2J3,
SLC4A7, ZNF611, STK33, USP2, TUBB, CFAP43, CCR9, PRDM7, GEMIN8, GOLT1B, EIF2B4, F8VRJ9, GOT2, CSTF2T, PRR25, ELAVL2, NEBL, CCDC38, OSTM1, ZNF543, ISYNA1, RBM26, TBX10, DNAJC18, SFTPD,
OR1S2, CAPN9, ENPP5, WDR25, ST6GALNAC1, SNRNP48, CDCA2, OPHN1, NUDT15, PIGA, TMEM25, HHLA1, LIX1, ACTR5, OR4C3, LMO2, MAGEB1, SLC34A1, RAB35, SLC35E2B, RANBP3, C5AR1, MATCAP2, GLT8D1, KCNA1,
RPL23A, HYPK, POLR2H, FFAR3, SNRNP25, INCA1, PDGFC, THUMPD3, CXCL1, TESPA1, TAX1BP1, CCL23, ZNF577, PPARGC1A, CARD8, MAGEA11, PAXX, PIAS3, ADAD2, PRR5-ARHGAP8, TMEM170B, TMEM126B, TGDS, SUPT4H1, PCGF3,
ATP1A1, OSBPL1A, ZNF155, ZNF676, Q9P1L5, ZNF354A, EBI3, DHX58, FOXM1, SNAI1, RTN2, CDKL1, HMGN2, CYP3A5, CACNA1H, PSMD2, CDCA4, CFP, REX1BD, SUCLG1, IKZF1, HSPA1B, LGALS12, EMX2, PTAFR,
SHROOM4, SLC5A9, ADAM29, MAP1S, TMPRSS5, ZNF780A, FCRL3, PPFIA1, NUP50, ZNF160, PTPRB, CRYGN, HOXD8, RFX6, COX19, TWIST1, SOWAHC, CCBE1, GOPC, OR2W3, H1-8, MET, KDM5B, EGF, CRIP2,
CAMK2N2, PODXL2, ADHFE1, TSEN15, METAP2, NDUFB5, ACSM6, SWSAP1, CAPN5, CWF19L1, DNMT1, HOXD13, POU2AF1, CDKN2AIP, ZBED5, FIRRM, CEP83, DSP, H1-3, RUSF1, BMP8B, HDC, UQCC1, DSC2, MCM3AP,
C2orf15, FBN2, MED17, COMMD6, RAB11A, PLB1, ZNF594, IL32, SNX25, FLI1, GRM4, PAFAH1B1, CLIP4, ACADVL, INTS9, CLEC4C, SPTBN5, BYSL, MMRN1, ANXA5, MAGEF1, MAOA, TMEM140, CLEC4D, PUDP,
HOGA1, GPM6A, BRD10, DMRT3, CXCL12, AIDA, G3BP1, FTCD, UBXN10, ARHGEF9, GPR150, OAS2, EPHX3, DCAF4, UVSSA, SCIN, MCUR1, ZNF506, MASP1, PGR, SKP1, TEPSIN, RBM25, NPR3, ZNF530,
PLGLB1, TSSC4, TRIM37, GGNBP2, PEAK1, LETM2, PSMA2, AIG1, TRIM16, FGD5, TRO, PKD1L1-AS1, NLRX1, IRX1, KIF13A, BPIFC, RNF114, LYPD2, DDX60L, TCEAL3, NRN1L, ZNF689, DET1, RAB1A, LAMA4,
BTNL3, RASSF9, CIDEB, SLC27A5, NDUFA1, SLC6A6, TSPAN31, KCNS3, DAND5, NFU1, SRP72, TCP10L, VANGL1, TEX36, NUDT7, DENND2B, AKAP10, ETNPPL, KIF2A, ADRB3, SHISA3, KHDC4, MPHOSPH6, MAN1A1, DSCR4,
CHAF1A, HNRNPC, RASA1, PRKCE, BCL7A, RHOF, ABCB7, TAF7, DCXR, AMIGO2, SMAD1, SUCLG2, DTX1, PRKACA, DMXL2, ZNF675, TBC1D24, SCNN1D, MAP4K4, OSBPL3, COX7A2L, ROR1, HSPA9, EFCAB14, KLF10,
PRKACG, DOK4, GBE1, UST, IDNK, NEK9, EDARADD, SF3B3, RGN, ART1, CLRN1, LYST, ECRG4, CDK19, RBFOX1, ZNF551, KIAA0513, PATE4, ZNF213, PSKH2, PCBD1, CCDC150, MYL5, SIX5, SSR3,
SLC25A17, GYG2, TNFRSF19, ATP6V1G1, RASGRP4, SCOC, RIN1, QPRT, TMEM170A, PCGF2, CYP2B6, FBLN7, MED13, GORASP2, RGPD3, TBC1D20, CBLL1, HYAL2, MADD, PGM2, C1orf226, DCTN3, BBS10, CNOT10, PRSS53,
TBC1D4, EZR, LRRN4, TMEM14B, SGTA, HAMP, MAP3K21, ZNF558, OSBP, FASTK, CALN1, TBPL2, CYB5B, GIMAP1, THBS4, ISCU, SLC2A9, HELLS, PPP1CB, ENTREP1, NTN1, TESMIN, STYXL2, MGST1, PAQR4,
RPSA2, MXRA7, PTPRN, HCST, FIGNL1, HIPK1, FAM234A, C18orf32, KRTAP13-2, ASXL1, CWF19L2, YAF2, VAMP5, H2BC4, PCOLCE, KIAA1671, DCAF4L1, OLR1, RFWD3, URGCP, NAGLU, SLC18B1, ZNF404, SREK1IP1, CDK5R1,
LHCGR, PPARGC1B, HOXD11, PTPRH, BBS7, EFHD2, TMEM268, ZBTB38, SUSD5, CAMP, PLOD1, KHDRBS2, AURKC, DEK, KRTAP11-1, OR1B1, SLN, CHMP6, H1-10, KCNH1, RAP1B, SELE, NPAS2, SLC2A4RG, ZNF473,
UBE3A, ACP5, ALDH9A1, NDRG2, CD302, AFF2, JMJD1C, TM9SF3, OR2Z1, SETD1A, ACOT12, UBE2D1, SENP1, PSG8, PRSS8, TEC, CLEC2A, RASA4, FRG1BP, LBR, LIMS2, C16orf89, MT-ND6, PCBD2, MARCHF5
